Relations of Homo sapiens RAB20 in MSigDB transcription factor motif sets, through Pathway Commons

RAB20 has its expression controlled by ETS2; MEF2A; SPI1.